Organism: Homo sapiens
Source: Rat Genome Database disease ontology annotations
Evidence codes: EXP inferred from experiment; IAGP association of genotype and phenotype; ISS sequence or structural similarity

Genes annotated directly (1):
- CNGB3 (cyclic nucleotide gated channel subunit beta 3): EXP from CTD; IAGP from ClinVar; IAGP from OMIM; 14 more

Disease: achromatopsia 3
An achromatopsia that has material basis in homozygous or compound heterozygous mutation in the CNGB3 gene on chromosome 8q2.
Identifier: DOID:0110008
Synonyms: ACHM1; ACHM 3; ACHM3; Achromatopsia (cone degeneration, hemeralopia); Achromatopsia with myopia; CNGB3-RELATED DISORDER
Parent terms: is a autosomal recessive disease; is a achromatopsia
